microRNA set: negative regulation of dense core granule exocytosis (GO:1905414)
Species: Mus musculus
Database: miEAA, GO Annotations indirect mature

microRNAs (3):
mmu-miR-34b-5p mmu-miR-223-3p mmu-miR-758-3p
